GO term: negative regulation of epidermal cell differentiation
Species: Xenopus laevis
Database: Gene Ontology annotations
Description: Any process that stops, prevents, or reduces the frequency, rate or extent of epidermal cell differentiation.
Identifier: GO:0045605
Synonyms: down regulation of epidermal cell differentiation; down-regulation of epidermal cell differentiation; downregulation of epidermal cell differentiation
Parent terms: is a negative regulation of epithelial cell differentiation; is a regulation of epidermal cell differentiation; is a negative regulation of epidermis development
Regulates: negatively regulates epidermal cell differentiation
Child terms with annotated genes: negative regulation of keratinocyte differentiation (3)
Aspect: biological process
Evidence codes: IMP mutant phenotype

Genes annotated directly (1):
- pou5f3.2.L (POU class 5 homeobox 3, gene 2 L homeolog): acts upstream of or within, IMP PMID:17950579

Further genes annotated to more specific terms (3):
- shoc2.S (SHOC2 leucine-rich repeat scaffold protein S homeolog)
- extl3.L (exostosin like glycosyltransferase 3 L homeolog)
- extl3.S (exostosin like glycosyltransferase 3 S homeolog)
